Gene list: increased prepulse inhibition
Species: Mus musculus (genes given as human orthologs)
Database: Harmonizome dataset MPO Gene-Phenotype Associations
Description: increase in the ability of a relatively mild stimulus to suppress the response to a strong, startle-eliciting stimulus (Mammalian Phenotype Ontology, MP_0009141)
Link: http://www.informatics.jax.org/searches/Phat.cgi?id=MP:0009141
Set type: phenotype
Association: gene-phenotype associations from phenotyping studies of knockout mice
Measurement: association by various assays depending on phenotype

Genes (17):
MPI, NTSR2, SEPTIN5, NPTN, IMPA2, KDM8, CIB2, HTR1F, FMR1, SETMAR, GABBR1, SCN9A, ELMOD1, GRIN2B, GRM4, GRID2, RNF103
